# NCI-H1688

Organism: Homo sapiens
Source: Harmonizome dataset COSMIC Cell Line Gene CNV Profiles
Set type: cell line
Association: gene-cell line associations by copy number variation of gene across cell lines
Measurement: copy number variation by microarray

disease: carcinoma; classic small cell lung cancer (Cell Line Ontology, CLO_0008011)

Low copy number (50):
NALF1, ITM2B, PCDH19, PSG1, PSG3, PSG7, PSG10P, LOC643486, XRCC6P5, PSG11, LOC100289650, CHM, NAP1L3, PCDH11X, SAMSN1, USP25, ZNF711, POF1B, TGIF2LX, DACH2, RPS6KA6, ABCC13, MIRLET7C, MIR99A, FAM133A,
UBE2DNL, MIR125B2, SATL1, HSPA13, RB1-DT, RBM11, SAMSN1-AS1, LOC388813, HDX, CPXCR1, PABPC5, CYLC1, APOOL, LINC01549, CXADR, KLHL4, LIPI, NRIP1, SNORD74, RPA4, TPTE, PSG6, RB1, DIAPH2, BTNL3
